Organism: Rattus norvegicus
Source: Rat Genome Database disease ontology annotations
Evidence codes: IEP expression pattern

Genes annotated directly (1):
- F7 (coagulation factor VII): IEP PMID:17660074

Disease: Extrahepatic Portal Vein Obstruction
Obstruction by a blood clot (THROMBUS) or malignant obstruction of that part of the portal vein not surrounded by liver tissue.
Identifier: DOID:9003356
Parent terms: is a Portal Vein Obstruction
